Organism: Homo sapiens
Source: Harmonizome dataset Rummagene Transcription Factor Associations 2026
Set type: transcription factor
Association: gene-transcription factor associations from automated text-mining of biomedical literature
Measurement: association by text-mining

Genes (44):
- ARHGEF16 (Rho guanine nucleotide exchange factor 16)
- ATP6V0B (ATPase H+ transporting V0 subunit b)
- C2CD2 (C2 calcium dependent domain containing 2)
- CDX1 (caudal type homeobox 1)
- CHPF2 (chondroitin polymerizing factor 2)
- COIL (coilin)
- EDNRB (endothelin receptor type B)
- FBXO3 (F-box protein 3)
- GABRA5 (gamma-aminobutyric acid type A receptor subunit alpha5)
- GALE (UDP-galactose-4-epimerase)
- GALNT8 (polypeptide N-acetylgalactosaminyltransferase 8)
- GK (glycerol kinase)
- GLRX3 (glutaredoxin 3)
- GLS (glutaminase)
- GOSR2 (golgi SNAP receptor complex member 2)
- GSAP (gamma-secretase activating protein)
- IL17RA (interleukin 17 receptor A)
- IL2RA (interleukin 2 receptor subunit alpha)
- IPO5 (importin 5)
- ITGA7 (integrin subunit alpha 7)
- JHY (junctional cadherin complex regulator)
- KHNYN (KH and NYN domain containing)
- KIR2DS4 (killer cell immunoglobulin like receptor, two Ig domains and short cytoplasmic tail 4 (gene/pseudogene))
- KYAT1 (kynurenine aminotransferase 1)
- LGI2 (leucine rich repeat LGI family member 2)
- MOBP (myelin associated oligodendrocyte basic protein)
- MPHOSPH6 (M-phase phosphoprotein 6)
- MTHFSD (methenyltetrahydrofolate synthetase domain containing)
- NDST4 (N-deacetylase and N-sulfotransferase 4)
- NUDT6 (nudix hydrolase 6)
- PAICS (phosphoribosylaminoimidazole carboxylase and phosphoribosylaminoimidazolesuccinocarboxamide synthase)
- PKNOX2 (PBX/knotted 1 homeobox 2)
- PRUNE1 (prune exopolyphosphatase 1)
- RAB40A (RAB40A, member RAS oncogene family)
- RBCK1 (RANBP2-type and C3HC4-type zinc finger containing 1)
- RLBP1 (retinaldehyde binding protein 1)
- RPS10 (ribosomal protein S10)
- SMIM8 (small integral membrane protein 8)
- SPIN1 (spindlin 1)
- STAG2 (STAG2 cohesin complex component)
- TCF4 (transcription factor 4)
- UPK3A (uroplakin 3A)
- ZFPL1 (zinc finger protein like 1)
- ZNF576 (zinc finger protein 576)

Set: PMC11732233-mmc1.pdf-118-ZBTB17_ZBTB17
Study: PMC11732233
